Compound: MELEVODOPA
Species: Homo sapiens
Database: DGIdb

Targets (7):
- DRD2 (dopamine receptor D2): TdgClinicalTrial
- DRD5 (dopamine receptor D5): TdgClinicalTrial
- DRD3 (dopamine receptor D3): TdgClinicalTrial
- DRD4 (dopamine receptor D4): TdgClinicalTrial
- HSD17B10 (hydroxysteroid 17-beta dehydrogenase 10): DTC
- ARSA (arylsulfatase A): DTC
- DRD1 (dopamine receptor D1): TdgClinicalTrial
